# guanyl-nucleotide exchange factor activity

Organism: Homo sapiens
Source: Harmonizome dataset GO Molecular Function Annotations 2015
Set type: molecular function

Stimulates the exchange of guanyl nucleotides associated with a GTPase. Under normal cellular physiological conditions, the concentration of GTP is higher than that of GDP, favoring the replacement of GDP by GTP in association with the GTPase. (Gene Ontology, GO_0005085)

Genes (192):
ABR, ADRB1, AKAP13, ALS2, ALS2CL, ANKRD27, ARFGEF1, ARFGEF2, ARFGEF3, ARHGEF1, ARHGEF10, ARHGEF10L, ARHGEF11, ARHGEF12, ARHGEF15, ARHGEF16, ARHGEF17, ARHGEF18, ARHGEF19, ARHGEF2, ARHGEF25, ARHGEF26, ARHGEF28, ARHGEF3, ARHGEF33,
ARHGEF37, ARHGEF38, ARHGEF39, ARHGEF40, ARHGEF5, ARHGEF6, ARHGEF7, ARHGEF9, BCAR3, BCR, CYTH1, CYTH2, CYTH3, CYTH4, DENND1A, DENND1B, DENND1C, DENND2A, DENND2B, DENND2C, DENND2D, DENND3, DENND4A, DENND4B, DENND4C,
DENND5A, DENND5B, DENND6A, DENND6B, DIS3, DNMBP, DOCK1, DOCK10, DOCK11, DOCK2, DOCK3, DOCK4, DOCK5, DOCK6, DOCK7, DOCK8, DOCK9, ECT2, ECT2L, EIF2B1, EIF2B2, EIF2B3, EIF2B4, EIF2B5, EPS8L1,
EPS8L2, FARP1, FARP2, FBXO8, FFAR1, FGD1, FGD2, FGD3, FGD4, FGD5, FGD6, FNIP1, GAPVD1, GBF1, GCGR, GDPGP1, HERC1, HERC2, IQSEC1, IQSEC2, IQSEC3, ITSN1, ITSN2, KALRN, KNDC1,
LAMTOR1, LAMTOR2, LAMTOR3, LAMTOR4, LAMTOR5, MADD, MCF2, MCF2L, MCF2L2, MON2, NET1, NGEF, OBSCN, P2RY12, PCP2, PLCE1, PLEKHG1, PLEKHG2, PLEKHG3, PLEKHG4, PLEKHG4B, PLEKHG5, PLEKHG6, PLEKHG7, PREX1,
PREX2, PSD, PSD2, PSD3, PSD4, PTGIR, RAB3GAP1, RAB3GAP2, RAB3IL1, RAB3IP, RABGEF1, RABIF, RALGDS, RALGPS1, RALGPS2, RANBP10, RANGRF, RAP1A, RAPGEF1, RAPGEF2, RAPGEF3, RAPGEF4, RAPGEF5, RAPGEF6, RAPGEFL1,
RASGEF1A, RASGEF1B, RASGEF1C, RASGRF1, RASGRF2, RASGRP1, RASGRP2, RASGRP3, RASGRP4, RCBTB2, RCC1, RGL1, RGL2, RGL3, RGL4, RGP1, RIC1, RIC8A, RIC8B, RIN2, RIN3, RINL, RPGR, SBF1, SBF2,
SERGEF, SH2D3A, SH2D3C, SOS1, SOS2, SPATA13, TAGAP, TBC1D10A, TBXA2R, TIAM1, TIAM2, TRAPPC1, TRAPPC4, TRIO, VAV1, VAV2, VAV3

Link: http://amigo.geneontology.org/amigo/term/GO:0005085
